Organism: Sus scrofa
Source: Gene Ontology annotations
Aspect: molecular function
Evidence codes: IBA biological aspect of ancestor; IEA electronic annotation; ISS sequence or structural similarity

Genes annotated directly (3):
- CIDEA (cell death inducing DFFA like effector a): enables, IBA; IEA
- CIDEB (cell death inducing DFFA like effector b): enables, IBA; IEA
- GLTP: enables, IEA; ISS (has input glycolipid) PMID:15287756

Genes annotated directly: enables, IEA (9):
ATG2B, OSBPL3, FABP1, ATG2A, OSBPL7, PLEKHA8, GLTPD2, OSBPL6, OSBPL10

Further genes annotated to more specific terms (50):
- PITPNA
- VPS13C (vacuolar protein sorting 13 homolog C)
- STARD7
- ARV1 (ARV1 homolog, fatty acid homeostasis modulator)
- APOA1 (apolipoprotein A1)
- ABCG1 (ATP binding cassette subfamily G member 1)
- NPC1 (NPC intracellular cholesterol transporter 1)
- PHETA1 (PH domain containing endocytic trafficking adaptor 1)
- TMEM63B (transmembrane protein 63B)
- ABCG5 (ATP binding cassette subfamily G member 5)
- GRAMD1B (GRAM domain containing 1B)
- ABCA3 (ATP binding cassette subfamily A member 3)
- PLEKHJ1 (pleckstrin homology domain containing J1)
- PITPNC1
- VPS13D (vacuolar protein sorting 13 homolog D)
- APOA5 (apolipoprotein A5)
- A0A8W4FFD2
- ABCA7 (ATP binding cassette subfamily A member 7)
- MTTP
- PRELID2 (PRELI domain containing 2)
- STARD5
- STARD3NL (STARD3 N-terminal like)
- PRELID1 (PRELI domain containing 1)
- PITPNB
- NME4 (NME/NM23 nucleoside diphosphate kinase 4)
- PITPNM2
- CERT1 (ceramide transporter 1)
- VAT1 (vesicle amine transport 1)
- PRELID3B (PRELI domain containing 3B)
- A0A286ZPP1
- C2CD2L (C2CD2 like)
- APOB (apolipoprotein B)
- GRAMD1C (GRAM domain containing 1C)
- PHETA2 (PH domain containing endocytic trafficking adaptor 2)
- APOA4 (apolipoprotein A4)
- TRIAP1 (TP53 regulated inhibitor of apoptosis 1)
- OSBP (oxysterol binding protein)
- OSBPL8 (oxysterol binding protein like 8)
- TSPO (translocator protein)
- PITPNM1
- VPS13A (vacuolar protein sorting 13 homolog A)
- PPP1R1B (protein phosphatase 1 regulatory inhibitor subunit 1B)
- ABCA1 (ATP binding cassette subfamily A member 1)
- OSBPL11 (oxysterol binding protein like 11)
- PLTP
- STARD4
- OSBPL5 (oxysterol binding protein like 5)
- STAR (steroidogenic acute regulatory protein)
- ESYT1 (extended synaptotagmin 1)
- APOE (apolipoprotein E)

GO term: lipid transfer activity
Removes a lipid from a membrane or a monolayer lipid particle, transports it through the aqueous phase while protected in a hydrophobic pocket, and brings it to an acceptor membrane or lipid particle. This results in intermembrane transfer of lipids.
Identifier: GO:0120013
Synonyms: intermembrane lipid transfer activity
Parent terms: is a transporter activity; is a lipid carrier activity
Child terms with annotated genes: phosphatidylinositol transfer activity (6); glycolipid transfer activity (2); phospholipid transfer activity (28); sterol transfer activity (20); sphingolipid transfer activity (11); triglyceride transfer activity (1); lipid exchange activity (5)
